# KLF6

Organism: Homo sapiens
Source: miEAA, NPInter mature

microRNAs (74):
hsa-miR-1179, hsa-miR-124-3p, hsa-miR-1248, hsa-miR-1283, hsa-miR-148a-3p, hsa-miR-148b-3p, hsa-miR-152-3p, hsa-miR-186-3p, hsa-miR-18a-3p, hsa-miR-18b-3p, hsa-miR-200a-3p, hsa-miR-200b-3p, hsa-miR-200c-3p, hsa-miR-2054, hsa-miR-21-3p, hsa-miR-210-3p, hsa-miR-2115-3p, hsa-miR-22-3p, hsa-miR-25-3p, hsa-miR-3130-3p, hsa-miR-3133, hsa-miR-3148, hsa-miR-3152-3p, hsa-miR-3154, hsa-miR-3163,
hsa-miR-32-3p, hsa-miR-323a-3p, hsa-miR-338-3p, hsa-miR-342-3p, hsa-miR-34c-3p, hsa-miR-363-3p, hsa-miR-367-3p, hsa-miR-421, hsa-miR-4263, hsa-miR-4282, hsa-miR-4302, hsa-miR-431-3p, hsa-miR-4326, hsa-miR-493-3p, hsa-miR-498-5p, hsa-miR-505-3p, hsa-miR-506-3p, hsa-miR-509-3p, hsa-miR-513a-3p, hsa-miR-514a-3p, hsa-miR-514b-3p, hsa-miR-520d-3p, hsa-miR-524-3p, hsa-miR-548c-3p, hsa-miR-548p,
hsa-miR-556-3p, hsa-miR-561-3p, hsa-miR-570-3p, hsa-miR-578, hsa-miR-581, hsa-miR-590-3p, hsa-miR-591, hsa-miR-593-3p, hsa-miR-599, hsa-miR-600, hsa-miR-625-3p, hsa-miR-630, hsa-miR-633, hsa-miR-638, hsa-miR-643, hsa-miR-648, hsa-miR-668-3p, hsa-miR-767-3p, hsa-miR-9-3p, hsa-miR-922, hsa-miR-92a-1-5p, hsa-miR-92b-3p, hsa-miR-936, hsa-miR-95-3p
